Progenitor cell, Testis
Mus musculus, CellMarker 2.0

Cell Ontology: CL:0011026
Papers: Sertoli cell-only phenotype and scRNA-seq define PRAMEF12 as a factor essential for spermatogenesis in mice. Nature communications 2019 (PMID 31729367)
Tissue: Testis
Condition: normal

Marker genes (2):
- Sox3 (SRY (sex determining region Y)-box 3): experiment (PMID 31729367)
- Neurog3 (neurogenin 3): experiment (PMID 31729367)
